Organism: Homo sapiens
Source: DisGeNET, all sources
Class: Neoplastic Process

Score 0.1 to 0.3 (1):
KIT

Score below 0.1, mostly text-mined (17):
- RUNX1T1 (RUNX1 partner transcriptional co-repressor 1)
- FLT3 (fms related receptor tyrosine kinase 3)
- MYH11 (myosin heavy chain 11)
- CEBPZ (CCAAT enhancer binding protein zeta)
- RUNX1 (RUNX family transcription factor 1)
- CBFB (core-binding factor subunit beta)
- CBL (Cbl proto-oncogene)
- CCND1 (cyclin D1)
- CCND2 (cyclin D2)
- CD33 (CD33 molecule)
- GATA2 (GATA binding protein 2)
- IL2 (interleukin 2)
- JAK2 (Janus kinase 2)
- NCAM1 (neural cell adhesion molecule 1)
- ABCB1 (ATP binding cassette subfamily B member 1)
- ABCG2 (ATP binding cassette subfamily G member 2 (JR blood group))
- MIR17 (microRNA 17)

Disease: Core binding factor acute myeloid leukemia
UMLS: C3839741
